# GOBP_REGULATION_OF_CYTOKINESIS

Organism: Homo sapiens
Source: MSigDB 2026.2.Hs, GO biological process

regulation of cytokinesis

Members (95):
ECT2, CDC25B, PLK1, CDCA8, CETN2, WNK1, AURKB, MAP9, OSGIN1, RHOA, AURKC, ARF6, CALM1, DCAF11, KLHL21, ZFYVE26, BIRC6, SETD2, PDXP, KLHL13, TAS2R13, KIF23, AURKA, OR1A2, RAB11FIP4,
VPS4A, RACGAP1, NUP62, PKN2, SVIL, KLHL9, ATXN10, BECN1, SPAST, ENTR1, DRD3, UVRAG, RAB11A, BCL2L1, CXCR5, PRC1, DRD2, MAP10, CDC14B, PIN1, CENPV, DDB1, E2F7, CHMP3, PIK3C3,
BIRC5, ZFYVE19, GIPC1, CSPP1, CHMP4C, KIF20B, CIT, OR2A4, GIT1, CALM2, OPN1MW, KIF14, MRGPRX2, E2F8, PKP4, SSTR5, PLK3, INCENP, CALM3, CDC42, CDC14A, ANKRD53, CCDC66, RBX1, KIF13A,
CUL4B, OPN1LW, SH3GLB1, CUL3, EXOC7, PIK3R4, CDC14C, AHCTF1, KIF20A, CDC6, CCP110, CUL4A, TAS1R2, RAB11FIP3, BBS4, MYO19, RXFP3, PRKCE, DCDC1, FSD1

Exact source: GO:0032465
